RHOBTB GTPase Cycle
Homo sapiens, Harmonizome dataset Reactome Pathways 2024

Link: https://reactome.org/PathwayBrowser/#/R-HSA-9706574
Set type: pathway
Association: protein-pathway associations from curated pathways
Measurement: association by literature curation

Genes (35):
COPS2 MYO6 RBBP6 DDX39B TWF1 HNRNPC CCT2 PDE5A DBN1 SPEN ACTG1 TMOD3 COPS4 RBMX CCT7 RHOBTB2 CPSF7 STK38 TXNL1 GPS1 CCT6A TRA2B SRRM1 RNF20 HSP90AA1
MSI2 VIM ROCK1 HSP90AB1 RHOBTB1 ROCK2 PHIP CDC37 CUL3 ACTN1
